# small thalamus

Organism: Mus musculus
Source: Mouse Genome Informatics, Mammalian Phenotype annotations of single-gene genotypes

decreased size of the thalamus

Genes whose perturbation gives this phenotype (14):
- Cycs (cytochrome c, somatic): Cycs<tm1Mak>/Cycs<tm1Mak> PMID:15907471
- Disc1 (disrupted in schizophrenia 1): Disc1<Rgsc1393>/Disc1<Rgsc1393> PMID:17481393; Disc1<Rgsc1393>/Disc1<+> PMID:17481393; Disc1<Rgsc1390>/Disc1<Rgsc1390> PMID:17481393; 1 more
- Foxg1 (forkhead box G1): Foxg1<tm1(cre)Skm>/Foxg1<+> PMID:17640820
- Lrrc4b (leucine rich repeat containing 4B): Lrrc4b<tm1Lex>/Lrrc4b<tm1Lex> PMID:31166939
- Ncoa6 (nuclear receptor coactivator 6): Ncoa6<tm1Pera>/Ncoa6<tm1Pera> PMID:12556486
- Ncor1 (nuclear receptor co-repressor 1): Ncor1<tm1Rsd>/Ncor1<tm1Rsd> PMID:11030619
- Pax6 (paired box 6): Pax6<Sey>/Pax6<Sey> PMID:15917450
- Pdzd8 (PDZ domain containing 8): Pdzd8<tm1b(EUCOMM)Wtsi>/Pdzd8<tm1b(EUCOMM)Wtsi> PMID:35227461
- Svbp (small vasohibin binding protein): Svbp<em1Mjom>/Svbp<em1Mjom> PMID:31363758
- Trappc9 (trafficking protein particle complex 9): Trappc9<tm1a(EUCOMM)Wtsi>/Trappc9<tm1a(EUCOMM)Wtsi> PMID:32877400
- Trim67 (tripartite motif-containing 67): Trim67<tm1.2Slgu>/Trim67<tm1.2Slgu> PMID:29911180
- Zdhhc13 (zinc finger, DHHC domain containing 13): Zdhhc13<Gt(AC0492)Wtsi>/Zdhhc13<Gt(AC0492)Wtsi> PMID:23077216
- Zfp423 (zinc finger protein 423): Zfp423<tm1Reed>/Zfp423<tm1Reed> PMID:17524391
- Zic5 (zinc finger protein of the cerebellum 5): Zic5<tm1Sia>/Zic5<tm1Sia> PMID:15736266

Identifier: MP:0020527
Synonyms: decreased thalamus size; reduced thalamus size
Parent terms: is a abnormal thalamus size
